# PMC3564263-msb201265-s6.xlsx-Sheet1-MC Up

Organism: Homo sapiens
Source: Enrichr library Rummagene signatures
Set type: gene sets mined from supplementary tables of open-access papers
Resource: https://rummagene.com/

Labelled up (1619):
FANCF, ZNF318, UTP14C, CD320, CIRBP, MAML1, BEX2, PIK3R3, ENC1, BCAS1, TMEM79, THOC1, ZIC2, DNAJB14, UGDH, POU4F1, ADARB1, SAMM50, PGK1, POU2AF1, PKD2, ZDHHC12, CEP41, NEXN, SERPINI1,
BPIFC, RNF19A, IER5, ZFP36, KLHL17, DNAJC1, HSPA2, BSPRY, USP17L5, GNB1L, SHMT1, GTSF1, UTP14A, NOD1, TMEM158, CCND2, KCTD6, ZFP57, SAT2, TTBK2, NARF, LENG1, MCC, NEUROG2, ARIH1,
ICMT, FKBP5, ELF1, USP17L21, KIF4B, ADPRH, GLIS3, TAS1R3, USP17L18, SOX11, GADD45GIP1, RSPRY1, STK25, DDX50, GFPT1, AP3S2, DLG5, FEM1B, CLP1, NR2C2, DGKD, ELK1, NDRG4, SYVN1, SYNGR3,
PLEKHG1, CPD, CAPN7, MTERF4, XPO7, LPIN2, SLC16A4, DUSP7, TSPAN33, USP19, NKAIN1, HIP1R, MYH9, AEN, PLEK, PCED1A, ARFIP1, HEG1, CITED2, KIF2C, DCC, CLSPN, SF3A2, LIMA1, SCLT1,
MLLT11, FGD6, UBXN4, ZFP36L2, SEMA7A, WWC1, POMC, ARHGAP4, FAM117A, EXD2, ZNF394, KIF3C, FPGS, CNN3, MFSD2A, VPS13A, PMPCB, SYNPO, GDA, DNAAF1, RWDD2A, POLH, CELF1, PRKN, FAM53C,
GLE1, SLC37A3, GRK4, LYSMD1, DIS3L, CDC37L1, BBS2, WDR70, PGAP1, STXBP5, IFFO2, EMC6, AEBP2, MINPP1, USP17L27, ATP1B2, PHLDA2, PHF21A, TRIB3, RWDD4, CCDC63, UBE2W, SP6, PAF1, SOX4,
UTP23, GAL3ST2, LRRC2, DUSP1, ATF7IP2, TDRD12, FRS2, SPOP, DDI2, CDH2, WFIKKN1, GNAI1, MBD3L4, TSLP, CDKN1A, RABGEF1, ECM2, ACBD5, CETN2, NABP1, TSC22D3, ARID4A, IFNG, FKBP11, FOXJ3,
WDR44, B4GALT5, DRC9, SERF2, USP17L15, ID1, HNRNPR, BEX1, MIS12, HIC2, IL7, WIPI1, KDM5A, SLC26A1, GPR50, PDCD4, RAD17, HSPA4L, RASL11B, GALT, USP17L29, FAM162A, MARCHF3, EHD2, RRM2B,
SGTB, CHUK, SLC2A1, TYW2, IGF2BP3, RBSN, GLMN, MAD2L2, BMI1, ERN1, SLC4A7, DENND2C, MBD3L5, HMGCL, INCENP, TMEM164, FCGRT, VPS29, ARL3, MBD3L3, STIM1, COMMD3-BMI1, IL17RA, ATP6V1D, THAP11,
HIF1A, DHDH, FAM43A, RYK, ARF4, CEACAM5, NRIP3, USP17L12, SLCO5A1, IQGAP2, IFNAR1, RPP40, PDK1, ORC1, DHFR, BTAF1, TBC1D12, FZD9, RAPGEF2, ICAM1, PTCH1, MLEC, TGDS, RBM12B, PKM,
CTPS2, NQO1, PCF11, RHBDL3, SP3, USP17L19, FAM133A, RASL11A, MATR3, CCDC163, KLF17, TENT5C, AASDH, AP1S3, CCNI, USP17L24, LRRN4, LMNA, CHIT1, PROCA1, DAZ3, ARGLU1, SGPL1, CGNL1, ADCY2,
MPDZ, FN1, ALG6, LTO1, PPP1R12C, OGT, CCNYL2, DUSP22, PTGER3, PTPN12, SPAG5, TAF3, ST6GALNAC2, TMEM213, TNFRSF13B, KDM2A, ACSL1, GPATCH4, TMEM186, DAZL, RBM15, SNAI2, FTHL17, CRABP2, CTSV,
TTF1, ZMYND11, DMAC2L, IGFBP3, RPP14, SUPT20H, THAP7, SRR, TMEM63A, ELMO1, ENY2, DRC11, TANC2, TWNK, REEP6, ATL3, ZC3H18, SOCS7, HSDL2, TEX15, MPL, FZD7, CEACAM7, SLC1A5, KIF26A,
ECHDC3, PLEKHA1, WWC2, ALAS1, BBC3, PKD1L2, UTP15, CNNM2, ZWILCH, ODAD4, TENT5A, WEE2, LHFPL5, SLC38A10, PCDH19, SLCO4A1, FNDC3A, ARAP2, TXNRD1, PKP3, SERPINE2, SARM1, PNN, SLC19A2, SIAH2,
RELL1, SLC29A2, TUBB3, SLC25A28, IK, TNFSF13, RIOX2, ASF1A, TMSB4X, SPACDR, TRIM44, HIRA, PZP, ZFYVE27, SLC39A6, NRARP, RUMY3, SH3KBP1, USP17L2, TBCD, METTL21A, SPATA21, CDC25B, ZNF276, LAMP2,
TMEM132C, FGF7, LENG8, RIC3, OOSP2, ZDHHC20, SLC27A5, LIMD1, DOCK9, SLK, SFMBT1, CDC25C, CAPSL, CYB5R3, CTSA, CAMTA2, UBE2A, FGF5, RRAGC, CACHD1, ENDOG, SHB, LSG1, DYDC1, LEF1,
LIN54, LRR1, LHPP, BNC2, AKT1, CDADC1, PELI1, MCM9, PTPN9, CYFIP2, GYG1, TAF10, KLHDC2, DNPEP, MYOM2, SLC35E3, CDO1, ART5, ZP1, HOMEZ, CDK9, SYT11, CENPC, CASP3, FBXL16,
SLC10A6, PLCB1, USP17L10, OSGIN2, MPV17, HSPH1, ROMO1, CEP120, GNG12, RFX7, CBLN1, SBNO1, MFAP3, CALM1, MKI67, PLCD4, BRDT, EFNB3, MTMR3, NPTX1, TSLIG1, NXF2B, RNF20, ARHGDIA, PSMD9,
TUBB2A, MYBL1, NR6A1, ZCCHC2, BCL2L11, RBM39, UIMC1, TMEM161A, PARP3, GJA10, CCDC69, MAN2A2, TRIM25, ACAT1, HMGN5, IFT81, PSIP1, RAB22A, HCCS, UTP6, PSMF1, PCDH8, UBE2G2, TOMM34, UBE2D2,
ABO, RAP2A, TCHH, CHRNG, PPP4R3A, RAB31, HSD17B12, EMILIN2, PDZD2, TOP1MT, C1QL1, MEIS2, SLC52A2, SEPHS2, HBEGF, TMEM160, ZFAND5, MIGA1, GPRASP1, ARL14, CEACAM1, RUMY4, MSI2, NLRP6, USP36,
TRA2B, AXIN2, RHBDD2, EXD1, CPSF6, USP17L3, COG4, MMAB, SLC20A2, NLRP5, MLLT10, TOLLIP, ZC3H7A, TBL1Y, HSPB1, FIP1L1, GDAP1, CCDC74B, USPL1, RAB34, SCARF1, CDK5RAP1, RASGEF1B, MED25, BICD2,
PPP1R3C, CAMSAP1, TFDP2, NFXL1, KLHL8, SNRNP48, CENPF, TTC14, ESF1, RUMY2, RAPGEF5, OOSP1, STYX, SQSTM1, TMPRSS11A, GABRP, LDHB, DENND4C, WIPF1, KLC4, BZW2, RPL39L, DCAF12L2, ADH7, PIK3IP1,
RGS16, OAT, TPP2, DUSP26, CLIP1, ERRFI1, WDR1, SELENBP1, HM13, CFAP36, TAGAP, BPGM, PARP9, MICU1, CROT, RAMP3, GTF2F2, RAB27A, NPTX2, ENSA, IPO11, CRK, ACER3, ARID5A, PDE3B,
FAM199X, CCDC74A, TWF2, IER3, CLVS2, NUPR1, HLTF, FAAH, ALDH9A1, POU3F1, SLC25A38, PSG3, MFSD8, ETV1, MAT2B, PLEKHN1, USP6, NXF2, ATXN1L, TACR3, RAB6D, TMEM129, BCL9, PPTC7, S1PR5,
TERF2IP, AKAP13, CEBPZ, EZR, HDHD3, USP29, MVB12B, NPEPPS, ROBO1, GCM1, CHSY1, OLAH, RMI1, CDK20, PLEKHA7, LRRC45, IGBP1C, CLTB, DIDO1, CTR9, SKOR1, NUSAP1, RBM10, RAB3IL1, ANKRD54,
MED13, KIF20B, PNMA5, PDGFRL, MARCHF5, RASSF3, ENDOD1, CCDC28B, COLGALT2, RASGRP4, CD164, RDX, PLEKHA3, SLC26A2, MRPL1, PSG4, RTN2, PLAAT3, CXCL16, KCNN2, SPTY2D1, RHPN2P1, PRR11, DEPDC5, TPRKB,
CCDC125, TUBA1C, UBE2S, UNC5B, DST, GADD45B, JUN, PPP4C, FADS2, ANKRD13C, WAS, RIC8B, ETAA1, RGS2, RPL7L1, MACO1, MYG1, LMAN2L, NANS, RUNDC3A, SLC26A3, RALBP1, PROCR, MBD1, CWC22,
RANBP9, GPT2, VGF, KANK2, EPC1, DNER, TESK2, FLYWCH2, MIDN, RILPL2, GCLC, DUSP16, SCAMP1, DDX6, CIART, DDX59, ARID2, USP17L4, INTS6L, ALYREF, GSPT2, UMODL1, PTTG2, CHRNE, SPRY4,
MPRIP, EN2, RETSAT, POLR1E, BRCA2, TCTA, SBK1, CCNYL3, RB1, PRMT6, POLR3C, APLP2, SORBS2, CRYGS, TMTC1, KPNA6, DNAJC18, SLC52A1, TPI1, RHOV, RASAL2, ZSCAN5C, HNF1A, STARD7, GNB4,
ANKIB1, CATSPER2, NR4A2, BNC1, TPBG, SLC12A6, PARP12, KCNJ14, PPP3CB, TOB2, KDM4A, HSPA1A, NANOS1, GLI3, UNC13C, GMEB2, MAPKAPK3, RAB19, PXN, TEX12, MAPKBP1, MARCHF8, ZMYM5, KLHL12, AKAP8L,
LTBP3, CCDC6, PFN4, NPR3, PSG8, LYSMD4, RBM17, SLC27A2, ACOT7, GRINA, CEP55, EPCAM, PTTG1, TIPRL, ADM, HDC, RHOBTB1, SYCP3, SEC61A1, ICA1L, SF1, FXR2, NMI, NT5DC2, CUEDC2,
MEPCE, SAXO6, SLC2A14, UPK1A, GADD45A, MKRN2, UBE2T, EPHX2, TXLNG, TAF9, MPHOSPH8, PQBP1, INA, ODF2, MARCHF9, ROCK1, RPS6, DCAF12L1, AHCTF1, PCGF6, COMMD3, PLS3, POLR3E, SYCP2, TMEM219,
SCYL2, ATRNL1, DAZ4, CACNA1H, ACBD3, ARHGAP26, EVL, ZFC3H1, TBL1X, SACK1D, UNC50, SEPTIN14, CEACAM6, KDM1B, SPN, TRIM75, LHX2, IP6K2, BCL2L10, HABP4, TKTL1, RIPK4, ARHGEF3, EBAG9, PTK2,
NSUN7, RREB1, ZDHHC6, ATOX1, CEP95, UBP1, COASY, APBB2, NAA30, HEXIM1, SLC25A42, STXBP1, FAT3, BRD9, MAN1A2, MLLT3, ARSK, BCORL1, MEX3A, ZMIZ1, DBT, SURF4, FYCO1, TPR, CABP1,
SMCR8, IGFBP4, NECTIN3, RDM1, RHCG, ARID5B, ATP7A, ACY1, TMEM184C, TDRKH, SLC35A5, NETO2, PKD2L2, ABL2, MDC1, GTF2I, ZSCAN5B, IRF2BP2, DUSP9, FNIP2, FBXO21, HSPA5, TRIM72, PLAGL1, PMAIP1,
IRF1, NDUFAF4, CYRIA, SESN1, BRF2, CNKSR3, VEGFA, USP17L7, SHPRH, CCDC88A, OTUD3, SPECC1L, KLHL6, TAF4, UBN1, MSL1, GRIN2D, ZXDC, TNFRSF12A, HACD3, JAM3, SPZ1, STC2, PRR12, FBXL12,
C2CD4B, SHROOM4, MAP2K3, TUBA1A, HSP90B1, BMS1, RPUSD2, BCOR, PEG3, FAR1, AREG, KIF4A, DHFR2, USP17L26, PNISR, RPGRIP1, B3GNT2, LIMCH1, AXIN1, DBR1, SOAT1, TEKT2, HECTD2, FBXW2, KIF24,
MYNN, TECPR2, EFNB1, THAP4, PREP, PTTG3P, GNAQ, SERINC3, RPS6KA6, DNAJC3, ABTB3, SYNJ2BP, CSRNP3, TPST1, MON1B, SOX21, FZD8, UBE2R2, CDCA7L, PPP2R5C, RBBP6, LRATD1, TMIGD1, GAS2L1, EZH1,
ATE1, SOWAHA, OS9, ID4, CCDC134, EFNB2, JMY, ANKRD44, FNDC4, FZD5, NOTCH3, EIF4EBP2, USP17L6P, MYH3, ZNF414, PTGER4, STK10, RCN2, KALRN, QTGAL, MRPS6, PHKG2, MBD5, DLGAP2, GPR161,
CTTNBP2NL, MYO5B, MRPS11, SH2D4B, NEO1, TFG, DRD3, ARG2, RBM18, GLB1L, MAMDC2, SKAP2, MOAP1, BSCL2, INSM1, HSD17B11, PHF14, TUBB, LRP6, CHCHD3, EDEM1, CBFA2T2, BAZ2B, ASPH, TNNC2,
DHX9, MAPK8, DRAM1, ARF6, TTK, ACCSL, SP4, ADAMTS19, RNF170, ARHGAP39, ASF1B, ATAT1, APOM, PRMT2, SLC9A1, IPCEF1, RNF6, POR, GGCT, PBX3, PLK2, ZBTB46, UPK3B, SNTA1, PARD3,
IARS1, EML4, ZC3H13, EXOSC4, DEPDC7, SESN3, PGRMC1, CD24, TLCD3B, APAF1, MXI1, MOGAT1, PALS1, RNGTT, BCL7C, FRAT2, EHD4, EGR1, ATP1B1, INF2, GCNT2, EPHB3, LRRFIP1, ZC2HC1C, NEFL,
TUBA4A, METTL3, USP17L11, KAZALD1, BMP15, NHSL1, JAM2, HDLBP, TNFRSF19, USP17L30, CYTH1, TNRC6C, PDXDC2P, CDYL, EXTL3, SQLE, SNN, PIAS3, MYO10, CEP170, HS6ST2, UBE2D1, EIF5A2, TFPT, CDK5R1,
PRR18, CLTA, ACER1, TGS1, CDC14A, MCU, SLC2A3, HELB, SLC25A35, RNF26, LRRC15, GTF2F1, MAPK9, LTB, LCMT2, CFAP52, JADE2, SIAE, ANGEL2, CHKA, DDX46, USP17L17, KAT2B, ATP10B, HSD17B7,
KRT28, DDX10, PKP4, SDHD, KIF1B, PRICKLE1, CAPRIN2, KBTBD7, RHPN2, DNAH11, CUL3, HMGN3, CAMK2N2, OXNAD1, RGN, G2E3, ADAMTSL4, TUBB2B, PDXDC1, PHC2, HIPK2, SKP2, SIK1, SHROOM2, FZD4,
CD163, PIK3R1, SLC43A2, NR2F2, ARL4A, KLHDC1, NFAT5, POLE4, RAB30, MAP3K5, TPO, TOR1AIP2, DDX24, HSP90B2P, TNPO3, DOCK1, ATF7IP, MOSMO, LRIG1, FERMT2, UBFD1, ZC3HAV1, APC, CBX4, GP1BA,
PRKDC, LRBA, SUGCT, CDKN1C, CNP, FEM1C, ID2, GFER, CAPRIN1, TDRD9, NINL, MARVELD1, ZKSCAN1, EMID1, PTBP2, KLHL22, LACTB, CBX2, CTSL, TUBB4B, ABCC2, PSG9, LPGAT1, SNX11, CEP89,
RLBP1, STAU1, PANX1, CDK5R2, LBH, DCAF13, TRPM3, CREM, METTL4, FUNDC1, DZIP3, ANKRD52, DVL1P1, PCP4L1, DR1, RNF103, FMR1, DDIT4L, BBS4, NPPC, PANK1, IFI35, CKAP5, ZC3H4, DCBLD2,
CHML, PLSCR1, RHOBTB2, TGIF1, SRPK2, SRRM1, CCDC9, PACSIN2, PPM1D, ERCC4, CSAD, CCM2, ADCK5, ELAVL2, NFE2L2, HIC1, USP17L20, PRKCD, CADM1, HELQ, BFSP1, AHNAK, FAM133B, AHCYL2, PLIN4,
RAB6C, NFE2L3, ADAMTSL1, KMT2E, SLAIN1, GAPDH, BAHD1, RND1, BRD3, ZSWIM5, SLC6A9, CDK5RAP2, TMED5, FBXO36, SUMF1, EHBP1, RAB6A, ANTXR1, PPP3CC, VASN, ARRDC2, CSTF2, JAG1, TBC1D1, CARHSP1,
PDS5B, STK40, CDR2, MACROD2, PELP1, MAGED1, ABCF2-H2BK1, IRAK1BP1, DYRK3, PHF7, CHRAC1, MBD3L2B, RASSF4, FOSL2, NFIX, ITPKC, SEPTIN6, HJURP, DYNLL2, CCNO, ATR, DLST, MAGI1, USP17L28, MBD3L2,
H2AJ, RAF1, NCBP2, AKAP9, ADCY7, MLF1, TIGD3, SLC25A19, PRCP, SERINC4, RASA2, PSG6, NEK8, P4HB, SCP2, NCBP2L, RNF128, ZNF260, TRIP6, SGSH, NSA2, PIGN, RNF141, TRIM61, RNF43,
ELK4, ANKRD26, LAP3, CDKL4, HNRNPDL, KCNC3, MCTS2, CYS1, SUV39H2, GCC1, DMRT3, CLCN3, EPS8, CSDC2, PTPN4, TAF8, GIT2, CCNYL1, ITPR2, RIDA, RPP25, FSCN1, STOX1, YBX2, CDC42SE2,
EXOC3L2, CERT1, SLC31A1, FOXM1, PHLDA1, PTDSS2, NTAQ1, PNRC1, MXD1, LMO4, TBCC, TCF12, ARHGAP8, TERF2, RASSF10, EIF5B, TMEM222, ASAP1, RAI14, TGFB2, PTMS, DYRK2, TLK2, BTG2, CARD6,
CPEB4, MDH1, PGM2L1, BAMBI, RBM38, DAZ1, DCP2, TBC1D23, TMCO2, TUBB6, PTPRG, PPP1R16B, TTN, TUFM, SNX13, JMJD6, DCUN1D5, CCDC40, NT5C2, TEC, THAP12, SLC25A33, GGNBP2, DDIT4, TMCC3,
P3H1, PAPOLB, TAFA3, DVL1, NCEH1, ABCC1, LTA, RIN2, N4BP2L1, LCK, GLCCI1, NTMT1, CCND3, RAB8B, PIGU, ORC2, KIFC1, DDX43, GATB, MND1, MSRB3, WDR27, SEC63, CTDSP2, PIK3CD,
CEBPB, SERTAD1, CACNB1, EEIG1, NOL8, GRK2, ARMC7, WDR76, MKNK2, CCN1, MBNL3, CNRIP1, TSNAXIP1, SLC25A23, ARMC9, STMN1, PACC1, CRTC2, MNS1, ERG, AARD, NCF1, IGBP1, TRIM41, SLF2,
RBM12, ADAM33, RUMY1, DTX3L, DGKE, PTER, CHD1, PASK, SKI, TLCD5, DAAM1, SESN2, USP17L22, TSEN2, GRIPAP1, TERT, DGAT1, PTGES2, SLC16A14, NDUFB10, UHRF1, SLC5A3, MAB21L2, FOXK2, SLC25A30,
CUL4B, RAB4A, NES, FBXO45, NCF1B, CD2BP2, CS, GINS3, PSME4, FGF4, CSRNP1, DDHD1, SPIN1, BTG1, JAK2, CALM3, CDH3, TPM3, SDCBP, CLDN5, POFUT4, ITGAE, GPSM2, TMEM201, MANEA,
DDX27, SH3RF1, FTH1P19, BTG3, HTATSF1, CDK13, CAMSAP2, TRIM56, SPATA24, USP9X, IMPA1, TTLL11, FOXO1, AIFM1, NEURL2, HARS1, ANKRD6, FCHSD2, USP32, NHERF1, AIDA, GCC2, SETD5, MXRA7, RCAN3,
GADD45G, DCAF12, DUSP10, GLIS2, TNFRSF13C, RUNX1T1, AUTS2, QDPR, PHF20, PSG1, TCL1A, PSG7, HSPA1B, RPS19BP1, ANKRD17, FGF1, RMDN2, GRID2, EIF4E3, HIRIP3, PCDH1, USP17L1, RNF8, ARID4B, DDX31,
INSIG1, PCYT1B, RFX2, INTS8, MMP19, PDCL, SNAPC3, RBMX, ELAVL3, GALNT2, SACS, KMT5C, CDC27, DAZ2, PRPF38A, FAM135A, MAPDA, GRM2, PFKP, ENO1, TESC, SOD2, MED30, RAB43, USP17L13,
CD81, UCHL1, BMPR2, ABTB2, TIPE2, EFR3B, JADE3, MPC2, INTS3, RAPGEF6, CCPG1, SAP30, TCF15, SNX9, FTH1, OGA, MID1IP1, CHRNA9, HSPA1L, ADAT3, NDRG1, USP50, CYB5B, ZFP36L1, ZSCAN5DP,
PDE3A, KIF5C, FEM1A, SLC16A10, F2, BAIAP2, KLHL11, NCF1C, PRKD1, PIDD1, BTK, B4GALT6, HMGCS1, PISD, ANKRD11, AOC3, HORMAD1, ABCF2, SDC1, MAFF, SFI1, CD55, ZMYND19, ST6GAL1, NACC2,
CRNKL1, NCOA2, FAM161A, EPM2A, MRPL13, MYCN, BNIP2, USP17L8, ASNS, USP17L25, SLC16A13, ZDHHC24, ZSCAN5A, PRKACA, MUL1, APPL1, FLVCR1, HERPUD2, SYNM

Study: PMC3564263
